Organism: Drosophila melanogaster
Source: Alliance of Genome Resources disease annotations
Evidence codes: IEA electronic annotation

Associated genes (2):
- pnr (pannier): implicated via orthology, IEA based on GATA5 (Hsa)
- Sec10 (Secretory 10): implicated via orthology, IEA based on exoc5 (Dre)

Further genes annotated to more specific terms (4):
- Dad (Daughters against dpp)
- Lam (Lamin)
- LamC (Lamin C)
- N (Notch)

Disease: bicuspid aortic valve disease
An aortic valve disease that is characterized by the presence of abnormal two-leaflet aortic valve in at least 2 first-degree relatives.
Identifier: DOID:0080332
Synonyms: BAV; bicuspid aortic valve; familial bicuspid aortic valve
Parent terms: is a aortic valve disease
Child terms with annotated genes: aortic valve disease 1 (1); aortic valve disease 2 (3)
